NPR2 (Saccharomyces cerevisiae): relations recorded in curated interaction databases

NPR2 interacts with CCR4 (BioGRID) [PMID 29158339]; IMD2 (IntAct) [PMID 25073740]; NPR3 (IntAct/BioGRID) [PMID 19521502, 21454883, 21900499, 25073740]; SEC13 (IntAct/BioGRID) [PMID 25073740]; SSA1 (IntAct) [PMID 19536198].
NPR2 is in a complex with NPR3 (IntAct) [PMID 14681455, 21454883, 23974112, 25073740]; SEC13 (IntAct) [PMID 14681455, 21454883, 23974112, 25073740].